GO term: cellular hyperosmotic response
Species: Saccharomyces cerevisiae S288C
Database: Gene Ontology annotations
Description: Any process that results in a change in state or activity of a cell (in terms of movement, secretion, enzyme production, gene expression, etc.) as a result of detection of, or exposure to, a hyperosmotic environment, i.e. an environment with a higher concentration of solutes than the organism or cell.
Identifier: GO:0071474
Synonyms: cellular HOG response; cellular hypertonic response; cellular response to hypertonicity
Parent terms: is a hyperosmotic response; is a cellular response to osmotic stress
Child terms with annotated genes: intracellular accumulation of glycerol (1); cellular hyperosmotic salinity response (4)
Aspect: biological process
Evidence codes: IBA biological aspect of ancestor; IDA direct assay; IEA electronic annotation; IGI genetic interaction; IMP mutant phenotype; IPI physical interaction

Genes annotated directly (19):
- BNI1 (formin BNI1): involved in, IGI with BNR1 PMID:17237521; IGI with SSK2 PMID:17237521; IMP PMID:17237521; IEA
- BNR1 (formin BNR1): involved in, IGI with BNI1 PMID:17237521; IEA
- BUD6 (formin-mediated actin nucleation enhancer): involved in, IGI with SSK2 PMID:17237521; IMP PMID:17237521
- CDC37 (Hsp90 co-chaperone CDC37): involved in, IMP PMID:17220467; IPI with HOG1 PMID:17220467
- CMD1 (calmodulin): involved in, IPI with HOG1 PMID:27421986
- HOG1 (mitogen-activated protein kinase HOG1): involved in, IPI with CMD1 PMID:27421986; IDA PMID:32265285
- MOT3 (Mot3p): involved in, IMP PMID:21299653
- PBS2 (mitogen-activated protein kinase kinase PBS2): involved in, IGI with SSK22 PMID:7624781; IGI with SSK2 PMID:7624781; IBA
- PEA2 (Pea2p): involved in, IMP PMID:17237521
- PTP2 (tyrosine protein phosphatase PTP2): involved in, IMP PMID:10817757
- PTP3 (tyrosine protein phosphatase PTP3): involved in, IMP PMID:10817757
- SPA2 (Spa2p): involved in, IGI with SSK2 PMID:12857882; IMP PMID:12857882
- SSK1 (mitogen-activated protein kinase kinase kinase SSK1): involved in, IMP PMID:18573873; IDA PMID:9482735
- SSK2 (mitogen-activated protein kinase kinase kinase SSK2): involved in, IDA PMID:12181352; IMP PMID:12181352; IGI with SPA2 PMID:12857882; IMP PMID:12857882; 1 more
- STE11 (mitogen-activated protein kinase kinase kinase STE11): involved in, IGI with SSK22, SSK2 PMID:9180081; IMP PMID:9180081
- TPM1 (tropomyosin TPM1): involved in, IMP PMID:17237521
- VAC14 (Vac14p): involved in, IGI with FAB1 PMID:11889142; IMP PMID:11889142
- VPH1 (H(+)-transporting V0 sector ATPase subunit a): involved in, IGI with HOG1 PMID:31023825
- WHI2 (Whi2p): involved in, IMP PMID:12090248

Further genes annotated to more specific terms (5):
- CDC55 (protein phosphatase 2A regulatory subunit CDC55)
- CRZ1 (DNA-binding transcription factor CRZ1)
- GPD1 (glycerol-3-phosphate dehydrogenase (NAD(+)) GPD1)
- GUP2 (putative O-acyltransferase)
- MSN1 (Msn1p)
